Relations of Homo sapiens MYH10 in curated interaction databases, through Pathway Commons

MYH10 interacts with ACACA (BioGRID) [PMID 35831314]; ACBD3 (BioGRID) [PMID 35831314]; ACE2 (BioGRID) [PMID 36057605]; ACTA2 (BioGRID) [PMID 22939629]; ACTB (BioGRID) [PMID 35831314]; ACTC1 (BioGRID) [PMID 22939629, 30890647]; ACTR1A (BioGRID) [PMID 35831314]; ADRM1 (BioGRID) [PMID 35831314]; AGO2 (BioGRID) [PMID 25681748]; AGR2 (BioGRID) [PMID 30575818]; AHCYL1 (BioGRID) [PMID 35831314]; ALK (BioGRID) [PMID 16105984]; ALYREF (IntAct/BioGRID) [PMID 30833792]; AMFR (IntAct/BioGRID) [PMID 22119785]; ANKHD1 (BioGRID) [PMID 35831314]; ANKRD55 (BioGRID) [PMID 31620119]; ANLN (BioGRID) [PMID 31586073]; APC (IntAct/BioGRID) [PMID 20936779]; AR (BioGRID) [PMID 32814769]; ARHGAP24 (BioGRID) [PMID 36168627]; ARMC12 (BioGRID) [PMID 30026490]; ARNT (BioGRID) [PMID 27684187]; ARPC1B (BioGRID) [PMID 36380368]; ARRB2 (IntAct/BioGRID) [PMID 17620599]; ASB12 (BioGRID) [PMID 24337577].
MYH10 interacts with ATF1 (BioGRID) [PMID 25192599]; ATP6V1B1 (IntAct/BioGRID) [PMID 30021884]; ATXN3 (BioGRID) [PMID 30455355]; AURKAIP1 (IntAct/BioGRID) [PMID 29568061]; AURKB (BioGRID) [PMID 31586073]; BAP1 (BioGRID) [PMID 35446349]; BCAP31 (BioGRID/HPRD) [PMID 10958671, 12605685]; BCL2L1 (BioGRID) [PMID 27684187]; BECN1 (IntAct) [PMID 20562859]; BIRC5 (BioGRID) [PMID 31315909]; BIRC6 (BioGRID) [PMID 35831314]; BRCA1 (BioGRID) [PMID 26831064]; BRD4 (BioGRID) [PMID 31239290]; BTF3 (BioGRID) [PMID 33644029]; CALCOCO2 (BioGRID) [PMID 33545068]; CAPRIN1 (BioGRID) [PMID 35831314]; CAPZA2 (IntAct/BioGRID) [PMID 26496610]; CAPZB (BioGRID) [PMID 35271311]; CBL (BioGRID) [PMID 19380743]; CCNF (BioGRID) [PMID 33729478]; CCP110 (IntAct) [PMID 35709258]; CD177 (IntAct) [PMID 21193407]; CDC42 (IntAct/BioGRID) [PMID 26496610]; CDK2 (BioGRID) [PMID 21319273]; CDK5RAP2 (IntAct) [PMID 35709258].
MYH10 interacts with CDK7 (BioGRID) [PMID 36042349]; CDK9 (BioGRID) [PMID 26209609, 27684187]; CEP135 (IntAct) [PMID 35709258]; CEP152 (IntAct) [PMID 35709258]; CEP63 (IntAct) [PMID 35709258]; CFTR (IntAct/BioGRID) [PMID 26618866, 29924966, 36012204]; CHD3 (BioGRID) [PMID 28977666]; CHD4 (BioGRID) [PMID 28977666, 35831314]; CHEK2 (IntAct/BioGRID) [PMID 34591612]; CHMP4B (BioGRID) [PMID 31586073]; CHMP4C (BioGRID) [PMID 31586073]; CHUK (IntAct) [PMID 14743216]; CIT (BioGRID) [PMID 31586073]; CLEC4D (BioGRID) [PMID 34709727]; CLEC4E (BioGRID) [PMID 34709727]; CNTROB (IntAct) [PMID 35709258]; COPS5 (IntAct) [PMID 18850735]; COX4I1 (IntAct/BioGRID) [PMID 29568061]; CTBP1 (IntAct) [PMID 31041561]; CTCF (BioGRID) [PMID 30459231]; CTNNB1 (BioGRID) [PMID 27684187]; CUL1 (IntAct/BioGRID) [PMID 21145461]; CUL3 (BioGRID) [PMID 35563538]; CUL4A (BioGRID) [PMID 32235678]; CYLD (BioGRID) [PMID 31067453].
MYH10 interacts with DCPS (BioGRID) [PMID 29478914]; DCTN2 (BioGRID) [PMID 35831314]; DCTN4 (BioGRID) [PMID 35831314]; DDX23 (BioGRID) [PMID 35831314]; DDX39B (BioGRID) [PMID 27684187]; DEK (BioGRID) [PMID 35831314]; DISC1 (IntAct) [PMID 31413325]; DNAJA1 (BioGRID) [PMID 35831314]; DNAJA2 (BioGRID) [PMID 35831314]; DOT1L (BioGRID) [PMID 35850772]; DPM2 (BioGRID) [PMID 33961781]; DPP4 (BioGRID) [PMID 34709727]; DUX4 (IntAct/BioGRID) [PMID 26816005]; ECPAS (BioGRID) [PMID 20682791]; ECT2 (BioGRID) [PMID 31586073]; EED (BioGRID) [PMID 24457600]; EFHD2 (IntAct/BioGRID) [PMID 30021884]; EFTUD2 (BioGRID) [PMID 28515276]; EIF4A3 (BioGRID) [PMID 23084401]; EML4 (BioGRID) [PMID 35831314]; EP300 (BioGRID) [PMID 33742100]; EPB41 (IntAct) [PMID 17353931]; ESYT1 (BioGRID) [PMID 22939629]; EZH2 (BioGRID) [PMID 36517590]; FASTKD2 (BioGRID) [PMID 32877691].
MYH10 interacts with FBP1 (BioGRID) [PMID 32041737]; FBXO25 (BioGRID) [PMID 20473970]; FBXW7 (BioGRID) [PMID 33658012]; FGD5 (BioGRID) [PMID 33762435]; FHIP1B (IntAct/BioGRID) [PMID 34882091]; FKBP3 (BioGRID) [PMID 22939629]; FLII (BioGRID) [PMID 35831314]; FN1 (IntAct/BioGRID) [PMID 19738201]; FNBP1 (BioGRID) [PMID 35831314]; FOXO1 (BioGRID) [PMID 36964488]; FOXP1 (IntAct/BioGRID) [PMID 25609649]; FUS (BioGRID) [PMID 25192599]; FXR1 (IntAct/BioGRID) [PMID 21653829]; FXR2 (IntAct/BioGRID) [PMID 21653829]; G3BP1 (IntAct) [PMID 34901782]; GAPVD1 (BioGRID) [PMID 35831314]; GLDC (BioGRID) [PMID 34244482]; GNAI2 (BioGRID) [PMID 22939629]; GOLGA2 (IntAct/BioGRID) [PMID 29568061]; GOLGA3 (BioGRID) [PMID 35831314]; GOLGA4 (BioGRID) [PMID 35831314]; GRB2 (IntAct) [PMID 12577067]; GRIA4 (BioGRID) [PMID 20131911]; GRK5 (BioGRID) [PMID 22952844]; H2AC4 (BioGRID) [PMID 27248496].
MYH10 interacts with H2AC8 (BioGRID) [PMID 27248496]; H2BC14 (BioGRID) [PMID 35831314]; H3C1 (IntAct/BioGRID) [PMID 29568061]; H3C10 (IntAct/BioGRID) [PMID 29568061]; H3C11 (IntAct/BioGRID) [PMID 29568061]; H3C12 (IntAct/BioGRID) [PMID 29568061]; H3C13 (BioGRID) [PMID 35831314]; H3C14 (BioGRID) [PMID 35831314]; H3C15 (BioGRID) [PMID 35831314]; H3C2 (IntAct/BioGRID) [PMID 29568061]; H3C3 (IntAct/BioGRID) [PMID 29568061]; H3C4 (IntAct/BioGRID) [PMID 29568061]; H3C6 (IntAct/BioGRID) [PMID 29568061]; H3C7 (IntAct/BioGRID) [PMID 29568061]; H3C8 (IntAct/BioGRID) [PMID 29568061]; H4C1 (BioGRID) [PMID 27248496]; H4C11 (BioGRID) [PMID 27248496]; H4C12 (BioGRID) [PMID 27248496]; H4C13 (BioGRID) [PMID 27248496]; H4C14 (BioGRID) [PMID 27248496]; H4C15 (BioGRID) [PMID 27248496]; H4C16 (BioGRID) [PMID 27248496]; H4C2 (BioGRID) [PMID 27248496]; H4C3 (BioGRID) [PMID 27248496]; H4C4 (BioGRID) [PMID 27248496].
MYH10 interacts with H4C5 (BioGRID) [PMID 27248496]; H4C6 (BioGRID) [PMID 27248496]; H4C8 (BioGRID) [PMID 27248496]; H4C9 (BioGRID) [PMID 27248496]; HASPIN (IntAct/BioGRID) [PMID 32707033]; HDAC1 (BioGRID) [PMID 35831314]; HDAC2 (BioGRID) [PMID 30737378, 35831314]; HDAC6 (BioGRID) [PMID 25342804, 26643866, 35676659]; HECTD1 (BioGRID) [PMID 35831314]; HNRNPL (BioGRID) [PMID 28611215]; HNRNPM (BioGRID) [PMID 22939629]; HNRNPU (BioGRID) [PMID 35831314]; HOOK3 (BioGRID) [PMID 28718761]; HRAS (IntAct) [PMID 34591642]; HSPA1A (BioGRID) [PMID 32687490]; HSPA1B (BioGRID) [PMID 32687490]; HSPA4 (BioGRID) [PMID 35831314]; HSPA5 (IntAct/BioGRID) [PMID 22939629, 30021884, 36042349]; HSPA7 (BioGRID) [PMID 32687490]; HTRA2 (IntAct/BioGRID) [PMID 31617661]; IFITM1 (BioGRID) [PMID 34709727]; IKBKB (IntAct) [PMID 14743216]; IKBKE (IntAct/BioGRID) [PMID 14743216, 17353931]; IKBKG (IntAct) [PMID 14743216]; IL1R1 (IntAct/BioGRID) [PMID 30021884].
MYH10 interacts with ILF3 (BioGRID) [PMID 22939629]; IMMP1L (IntAct) [PMID 31617661]; IQGAP1 (BioGRID) [PMID 22939629]; ISG15 (BioGRID) [PMID 33024031]; ITGA4 (BioGRID) [PMID 22623428]; JUN (IntAct) [PMID 25609649]; KIF14 (BioGRID) [PMID 31586073]; KIF20A (BioGRID) [PMID 31586073]; KIF23 (BioGRID) [PMID 31586073]; KPNA2 (BioGRID) [PMID 35831314]; KRAS (BioGRID) [PMID 27684187]; KRT17 (BioGRID) [PMID 29859926]; L1TD1 (IntAct) [PMID 25702638]; LGALS3 (BioGRID) [PMID 24755837]; LGALS9 (BioGRID) [PMID 31995728]; LGR4 (BioGRID) [PMID 24639526]; LLGL1 (IntAct) [PMID 7542763]; LOXL2 (BioGRID) [PMID 31409639]; LRRC31 (BioGRID) [PMID 33005030]; LRRK2 (IntAct) [PMID 31046837]; LTN1 (BioGRID) [PMID 29540532]; MAGOH (BioGRID) [PMID 23084401]; MAP3K1 (IntAct) [PMID 14743216]; MAP3K3 (IntAct) [PMID 14743216]; MAPT (IntAct) [PMID 35063084].
MYH10 interacts with MARK4 (BioGRID) [PMID 14594945]; MCC (IntAct/BioGRID) [PMID 17353931]; MED9 (BioGRID) [PMID 27684187]; MEN1 (BioGRID) [PMID 35850772]; METTL14 (BioGRID) [PMID 36597993]; MFN2 (BioGRID) [PMID 32877691]; MKRN2 (BioGRID) [PMID 32460013]; MOB2 (BioGRID) [PMID 24981860]; MSH6 (BioGRID) [PMID 35831314]; MTA1 (BioGRID) [PMID 35831314]; MTA2 (BioGRID) [PMID 35831314]; MYC (BioGRID) [PMID 29467282, 35013218, 36424410]; MYCN (BioGRID) [PMID 35013218]; MYH14 (BioGRID) [PMID 35831314]; MYH9 (IntAct/BioGRID/HPRD) [PMID 16596254, 22939629, 24981860, 26496610, 35831314]; MYL12A (BioGRID) [PMID 35271311]; MYL12B (BioGRID) [PMID 24981860, 33961781]; MYL3 (IntAct/BioGRID) [PMID 28514442, 33961781]; MYL6 (IntAct/BioGRID) [PMID 24981860, 28514442, 33961781, 35271311]; MYL6B (BioGRID) [PMID 35271311]; MYL9 (BioGRID) [PMID 35271311]; MYO19 (IntAct/BioGRID) [PMID 26496610]; MYO1C (BioGRID) [PMID 22939629]; NAA40 (BioGRID) [PMID 33916271]; NASP (BioGRID) [PMID 35831314].
MYH10 interacts with NCAPD2 (BioGRID) [PMID 35831314]; NCAPG (BioGRID) [PMID 35831314]; NCL (BioGRID) [PMID 35831314]; NDN (IntAct/BioGRID) [PMID 32529326]; NGB (BioGRID) [PMID 31405213]; NPC1 (BioGRID) [PMID 33144569]; NPM1 (BioGRID) [PMID 35831314]; NR2C2 (BioGRID) [PMID 30463901]; NRF1 (BioGRID) [PMID 35831314]; NTRK1 (BioGRID) [PMID 25921289]; NUPR1 (BioGRID) [PMID 32780723]; OCRL (IntAct) [PMID 25107275]; OPA1 (BioGRID) [PMID 32877691]; PAK2 (IntAct/BioGRID) [PMID 17353931]; PAN2 (BioGRID) [PMID 23398456]; PARP1 (BioGRID) [PMID 35831314]; PAX5 (BioGRID) [PMID 25609649]; PBX1 (BioGRID/HPRD) [PMID 12724421]; PDIA4 (BioGRID) [PMID 35831314]; PHB1 (BioGRID) [PMID 27025967]; PIAS1 (BioGRID) [PMID 34537242]; PIK3CA (IntAct/BioGRID) [PMID 27684187, 34591642]; PIK3R2 (BioGRID) [PMID 19380743]; PINK1 (BioGRID) [PMID 31300519]; PLEKHA4 (BioGRID) [PMID 31091453].
MYH10 interacts with POC5 (IntAct) [PMID 35709258]; PPP1R12A (BioGRID) [PMID 35831314]; PPP2CB (BioGRID) [PMID 19156129]; PPP2R1A (BioGRID) [PMID 35831314]; PPP4R3A (BioGRID) [PMID 35831314]; PPP6R3 (BioGRID) [PMID 35831314]; PRC1 (BioGRID) [PMID 31586073]; PRKAB1 (IntAct/BioGRID) [PMID 17353931]; PRKAB2 (IntAct) [PMID 24625528]; PRKN (BioGRID) [PMID 35256949]; PRMT1 (BioGRID) [PMID 34728620]; PRMT5 (BioGRID) [PMID 35831314]; PSMA1 (IntAct/BioGRID) [PMID 29568061]; PSMB10 (BioGRID) [PMID 35271311]; PSMC3 (BioGRID) [PMID 35831314]; PSMC5 (BioGRID) [PMID 35831314]; PSMC6 (BioGRID) [PMID 35831314]; PSMD8 (IntAct/BioGRID) [PMID 30021884]; PTBP3 (IntAct) [PMID 22575643]; PTEN (BioGRID) [PMID 26561776]; PTMA (BioGRID) [PMID 30719818]; RAB11A (BioGRID) [PMID 22939629]; RABL6 (BioGRID) [PMID 35831314]; RAD18 (BioGRID) [PMID 27377895]; RAD50 (BioGRID) [PMID 35831314].
MYH10 interacts with RAF1 (BioGRID) [PMID 36244648]; RALA (BioGRID) [PMID 22939629]; RARA (BioGRID) [PMID 35831314]; RBBP4 (BioGRID) [PMID 35831314]; RBM25 (BioGRID) [PMID 35831314]; RCOR1 (BioGRID) [PMID 35831314]; RELA (IntAct) [PMID 14743216]; RHOG (IntAct) [PMID 33513601]; RICTOR (BioGRID) [PMID 35973513]; RIPK2 (IntAct) [PMID 14743216]; RIPK3 (IntAct) [PMID 14743216]; RMND1 (BioGRID) [PMID 32877691]; RNF38 (BioGRID) [PMID 35568845]; RPA1 (BioGRID) [PMID 24332808]; RPA2 (BioGRID) [PMID 24332808]; RPA3 (BioGRID) [PMID 24332808]; RPS3A (BioGRID) [PMID 35831314]; RUVBL1 (BioGRID) [PMID 35831314]; S100A4 (HPRD) [PMID 9405067]; SART1 (BioGRID) [PMID 35831314]; SDCCAG8 (IntAct) [PMID 27224062]; SEPTIN7 (BioGRID) [PMID 22939629]; SEPTIN9 (BioGRID) [PMID 30975701]; SF3B2 (BioGRID) [PMID 35831314]; SHC1 (BioGRID) [PMID 19380743].
MYH10 interacts with SIK2 (BioGRID) [PMID 33947818]; SIRT7 (BioGRID) [PMID 22586326]; SLFN11 (BioGRID) [PMID 33863777]; SMARCB1 (BioGRID) [PMID 35831314]; SMARCC1 (BioGRID) [PMID 35831314]; SMARCC2 (BioGRID) [PMID 35831314]; SMC2 (BioGRID) [PMID 35831314]; SMC4 (BioGRID) [PMID 35831314]; SNAI1 (BioGRID) [PMID 29331416]; SNCA (BioGRID) [PMID 36634849]; SNRNP70 (BioGRID) [PMID 29802200]; SOX2 (IntAct) [PMID 34591642]; SP1 (BioGRID) [PMID 22266860]; SPAG9 (BioGRID) [PMID 35831314]; SPDL1 (BioGRID) [PMID 30258100]; SPECC1 (BioGRID) [PMID 35271311]; SSBP1 (BioGRID) [PMID 19759019]; SSH1 (IntAct/BioGRID) [PMID 27880917]; STAU1 (BioGRID) [PMID 30948266]; STIP1 (BioGRID) [PMID 33239621]; TDRD6 (IntAct/BioGRID) [PMID 30021884]; TERF2 (BioGRID) [PMID 20811636]; TET2 (BioGRID) [PMID 29735542]; TFCP2 (BioGRID) [PMID 31501420]; TLE1 (BioGRID) [PMID 35831314].
MYH10 interacts with TMPO (BioGRID) [PMID 28902428]; TMPRSS2 (BioGRID) [PMID 34709727]; TNFRSF10D (IntAct/BioGRID) [PMID 17353931]; TNFRSF1A (IntAct) [PMID 14743216]; TNFRSF1B (IntAct) [PMID 14743216]; TNIP2 (BioGRID) [PMID 27609421]; TOP2B (BioGRID) [PMID 35831314]; TOP3B (BioGRID) [PMID 34709727]; TRIB3 (BioGRID) [PMID 34729304]; TRIM24 (BioGRID) [PMID 35803934]; TRIM25 (IntAct/BioGRID) [PMID 22810585, 29117863]; TRIM31 (BioGRID) [PMID 34650049]; TRIM33 (BioGRID) [PMID 36261009]; TRIM37 (BioGRID) [PMID 33194618]; TRIM67 (BioGRID) [PMID 36215168]; TRPM6 (IntAct) [PMID 18675813]; TRPM7 (IntAct) [PMID 18675813]; UBASH3B (BioGRID) [PMID 19380743]; UBE2M (BioGRID) [PMID 28581483]; UBE2O (BioGRID) [PMID 36273042]; UCHL1 (BioGRID) [PMID 32120844]; UFL1 (BioGRID) [PMID 32807901]; USP11 (BioGRID) [PMID 33567341, 36490346]; USP15 (BioGRID) [PMID 31952546, 35831314]; USP45 (IntAct/BioGRID) [PMID 19615732, 25538220].
MYH10 interacts with USP47 (BioGRID) [PMID 35831314]; VCAM1 (IntAct/BioGRID) [PMID 19738201, 22623428]; VIRMA (BioGRID) [PMID 29507755]; VTA1 (BioGRID) [PMID 35831314]; WDR76 (BioGRID) [PMID 27248496, 31353912]; WDR77 (BioGRID) [PMID 28977470]; XPC (BioGRID) [PMID 35831314]; XRCC6 (BioGRID) [PMID 30585729]; YAP1 (BioGRID) [PMID 25796446, 31501420]; YWHAE (IntAct/BioGRID) [PMID 20936779]; YWHAG (IntAct/BioGRID) [PMID 20936779]; ZBTB18 (IntAct) [PMID 35800763]; ZC3H18 (BioGRID) [PMID 29298432]; ZDBF2 (IntAct/BioGRID) [PMID 30021884]; ZFYVE21 (BioGRID) [PMID 20890123]; ZIC3 (IntAct/BioGRID) [PMID 35140242]; ZNF512B (BIND/IntAct/BioGRID) [PMID 15231748]; ZNF598 (BioGRID) [PMID 28685749]; ZRANB1 (BioGRID) [PMID 35944360].
MYH10 is in a complex with ACTB (CORUM) [PMID 15607978]; HSPA4 (CORUM) [PMID 15607978]; NCL (CORUM) [PMID 15607978]; NONO (CORUM) [PMID 15607978]; NPM1 (CORUM) [PMID 15607978]; PARP1 (CORUM) [PMID 15607978]; RAD50 (CORUM) [PMID 15607978]; TLE1 (CORUM) [PMID 15607978]; TOP2B (CORUM) [PMID 15607978].